# DLX1

Organism: Homo sapiens
Source: miEAA, miRTarBase mature

microRNAs (2):
- hsa-miR-10b-5p
- hsa-miR-193b-3p
